# regulation of actin cytoskeleton organization

Organism: Caenorhabditis elegans
Source: Gene Ontology annotations
Aspect: biological process
Evidence codes: IBA biological aspect of ancestor; IEA electronic annotation; IGI genetic interaction; IMP mutant phenotype

Any process that modulates the frequency, rate or extent of the formation, arrangement of constituent parts, or disassembly of cytoskeletal structures comprising actin filaments and their associated proteins.

Genes annotated directly (8):
- mab-20 (Semaphorin-2A): involved in, IMP PMID:10648234
- jac-1 (Fibronectin type-III domain-containing protein;Juxtamembrane domain-associated catenin): involved in, IGI with hmp-1 PMID:12847081; IEA
- pat-4 (Integrin-linked protein kinase homolog pat-4): involved in, IMP (occurs in anterior gonadal sheath cell) PMID:16476426
- sup-12 (RRM domain-containing protein): involved in, IGI with unc-60 PMID:15545320
- pat-3 (Integrin beta pat-3): involved in, IMP (occurs in anterior gonadal sheath cell) PMID:16476426
- toca-1 (Transducer of Cdc42-dependent actin assembly protein 1 homolog): involved in, IGI with toca-2 PMID:19798448; IBA; IEA
- toca-2 (Transducer of Cdc42-dependent actin assembly protein 2 homolog): involved in, IGI with toca-1 PMID:19798448; IBA; IEA
- hmp-1 (Alpha-catenin-like protein hmp-1;Vinculin): involved in, IMP PMID:12847081

Genes annotated directly: involved in, IBA (13):
ced-10, citk-1, citk-2, ephx-1, F23H11.4, let-502, mlst-8, natb-1, rac-2, rga-8, rho-1, unc-15, Y71H2AM.12

Further genes annotated to more specific terms (45):
- fhod-1 (FH1/FH2 domain-containing protein 3;FH1/FH2 domain-containing protein 3-like;Formin HOmology Domain)
- daam-1 (FH2 domain-containing protein)
- unc-78 (Actin-interacting protein 1)
- F54C8.7 (AH domain-containing protein)
- crml-1 (CARMIL pleckstrin homology domain-containing protein)
- Y50D7A.10 (ADF-H domain-containing protein)
- fli-1 (Protein flightless-1 homolog)
- arx-7 (Actin-related protein 2/3 complex subunit 5)
- tmd-2 (Tropomodulin)
- Y57G11C.22 (PRKCA-binding protein)
- F53E2.2 (Actin-depolymerizing factor 1)
- wve-1 (WH2 domain-containing protein;Wiskott-Aldrich syndrome protein family member)
- add-1 (Adducin-related protein 1;Class II aldolase/adducin N-terminal domain-containing protein)
- C46H11.3 (putative actin-related protein 2/3 complex subunit 5)
- cas-1 (Adenylyl cyclase-associated protein;C-CAP/cofactor C-like domain-containing protein)
- unc-97 (LIM domain-containing protein unc-97)
- wsp-1 (CRIB domain-containing protein)
- clp-1 (Calpain clp-1)
- unc-52 (Basement membrane proteoglycan;Basement membrane-specific heparan sulfate proteoglycan core protein;Ig-like domain-containing protein)
- twf-2 (Twinfilin)
- mtpn-1 (ANK_REP_REGION domain-containing protein)
- T10D4.6 (SAM domain-containing protein)
- cpna-1 (Copine family protein 1)
- unc-22 (Twitchin;non-specific serine/threonine protein kinase)
- gsnl-1 (Gelsolin-like protein 1)
- unc-112 (Protein unc-112)
- vab-19 (ANK_REP_REGION domain-containing protein)
- lev-11 (Levamisole resistant protein 11;Tropomyosin;Tropomyosin isoforms a/b/d/f;Tropomyosin isoforms c/e)
- wshc-5 (WASH complex subunit strumpellin)
- gex-2 (Cytoplasmic FMR1-interacting protein homolog)
- cap-2 (F-actin-capping protein subunit beta)
- ect-2 (Protein ECT2)
- C56G2.15 (N-acetyltransferase domain-containing protein)
- cap-1 (F-actin-capping protein subunit alpha)
- Y57G11C.1147 (Protein BRICK1)
- pat-6 (Paralyzed arrest at two-fold protein 6)
- unc-89 (Muscle M-line assembly protein unc-89)
- unc-94 (Tropomodulin)
- pat-2 (Integrin alpha pat-2)
- lim-8 (PDZ domain-containing protein)
- F54F2.7 (uncharacterized protein)
- R07G3.8 (CYRIA/CYRIB Rac1 binding domain-containing protein)
- viln-1 (HP domain-containing protein)
- dbn-1 (DreBriN 1/DreBriN-like (where Drebrin is from Developmentally REgulated BRaIN protein) family homolog)
- cas-2 (C-CAP/cofactor C-like domain-containing protein)

Identifier: GO:0032956
Synonyms: regulation of actin cytoskeleton organisation
Parent terms: is a regulation of actin filament-based process; is a regulation of cytoskeleton organization
Regulates: regulates actin cytoskeleton organization
Child terms with annotated genes: regulation of actin filament length (27); regulation of myosin II filament organization (3); regulation of actomyosin structure organization (15); regulation of actin filament organization (35)
